Organism: Homo sapiens
Source: Rat Genome Database disease ontology annotations
Evidence codes: IAGP association of genotype and phenotype

Genes annotated directly (1):
- KMT2C (lysine methyltransferase 2C): IAGP from ClinVar; IAGP from OMIM; IAGP from ClinVar PMID:16199547; 7 more

Disease: Kleefstra syndrome 2
A Kleefstra syndrome that is characterized by delayed psychomotor development, variable intellectual disability, and mild dysmorphic features and has material basis in heterozygous mutation in the KMT2C gene on chromosome 7q36.
Identifier: DOID:0080598
Synonyms: KLEFS2; KMT2C-RELATED CONDITION; KMT2C-RELATED DISORDERS; KMT2C-RELATED NDD
Parent terms: is a autosomal dominant disease; is a Kleefstra syndrome; is a Musculoskeletal Abnormalities
